Organism: Homo sapiens
Source: miEAA, miRTarBase mature

microRNAs (1):
hsa-miR-16-5p

microRNA set: XKR8
